# lifespan: decreased duration

Organism: Candida albicans SC5314
Source: Candida Genome Database phenotype annotations

The duration of the life of an individual organism.

Genes whose perturbation gives this phenotype (1):
- SIR2 (Sir2p): null, homozygous diploid, classical genetics PMID:18691183; null, heterozygous diploid, classical genetics PMID:18691183
